Organism: Mus musculus
Source: miEAA, GO Annotations indirect mature

microRNAs (7):
mmu-miR-3085-3p, mmu-miR-1896, mmu-miR-181b-1-3p, mmu-miR-129-2-3p, mmu-miR-3064-5p, mmu-miR-129-1-3p, mmu-miR-3071-5p

microRNA set: arachidonate 12(S)-lipoxygenase activity (GO:0004052)
